Organism: Saccharomyces cerevisiae S288C
Source: Gene Ontology annotations
Aspect: biological process
Evidence codes: IMP mutant phenotype

Genes annotated directly (1):
- PHM8 (bifunctional nucleotidase/lysophosphatidic acid phosphatase): involved in, IMP PMID:23670538

GO term: response to carbon starvation
Any process that results in a change in state or activity of a cell or an organism (in terms of movement, secretion, enzyme production, gene expression, etc.) as a result of a starvation stimulus, deprivation of a carbon source.
Identifier: GO:0090549
Parent terms: is a response to starvation
